Organism: Rattus norvegicus
Source: Rat Genome Database disease ontology annotations
Evidence codes: IAGP association of genotype and phenotype; IMP mutant phenotype; ISO sequence orthology; ISS sequence or structural similarity

Genes annotated directly (65):
- Tmem208 (transmembrane protein 208): ISO from ClinVar PMID:25741868
- Gli3 (GLI family zinc finger 3): ISO from ClinVar PMID:25741868
- Kras (KRAS proto-oncogene, GTPase): ISO from ClinVar PMID:25741868
- Ctdp1 (CTD phosphatase subunit 1): ISO from ClinVar PMID:14517542
- Acta1 (actin, alpha 1, skeletal muscle): ISO from ClinVar PMID:25741868
- Cryba1<Nuc1Dbsa>: IMP PMID:15721615
- C2cd3 (C2 domain containing 3 centriole elongation regulator): ISO from ClinVar PMID:25741868
- Vax1 (ventral anterior homeobox 1): ISO from ClinVar PMID:25741868
- Prss56 (serine protease 56): ISO from CTD PMID:21532570
- Sox6 (SRY-box transcription factor 6): ISO from ClinVar PMID:25741868
- Rab3gap2 (RAB3 GTPase activating non-catalytic protein subunit 2): ISO from ClinVar PMID:25741868
- Fgd1 (FYVE, RhoGEF and PH domain containing 1): ISO from ClinVar PMID:11093277
- Cryba1 (crystallin, beta A1): IMP PMID:15721615
- Cc2d2a (coiled-coil and C2 domain containing 2A): ISO from ClinVar PMID:16199547
- Ogt (O-linked N-acetylglucosamine (GlcNAc) transferase): ISO from ClinVar PMID:25741868
- Gja1 (gap junction protein, alpha 1): ISO from ClinVar PMID:25741868
- Vsx2 (visual system homeobox 2): ISO from ClinVar PMID:10932181
- Pclo (piccolo (presynaptic cytomatrix protein)): ISO from ClinVar PMID:25741868
- Gja8 (gap junction protein, alpha 8): IAGP PMID:18470322; ISO from ClinVar PMID:23832966
- Dyrk1a (dual specificity tyrosine phosphorylation regulated kinase 1A): ISO from ClinVar PMID:25167861
- Stau2 (staufen double-stranded RNA binding protein 2): IMP PMID:22940085
- Fgf8 (fibroblast growth factor 8): ISO from CTD PMID:32472575
- Ercc6 (ERCC excision repair 6, chromatin remodeling factor): ISO from CTD PMID:10739753
- Efnb1 (ephrin B1): ISO from ClinVar PMID:25741868
- Otx2 (orthodenticle homeobox 2): ISO from ClinVar PMID:15846561
- Cbs (cystathionine beta synthase): ISO from ClinVar PMID:10338090
- Arhgap35 (Rho GTPase activating protein 35): ISO from ClinVar PMID:25741868
- Kif11 (kinesin family member 11): ISO from ClinVar PMID:25741868
- Il1rapl1 (interleukin 1 receptor accessory protein-like 1): ISO from ClinVar PMID:25741868
- Prr12 (proline rich 12): ISO from ClinVar PMID:25741868
- Cyp1b1 (cytochrome P450, family 1, subfamily b, polypeptide 1): ISO from ClinVar PMID:10655546
- Rarb (retinoic acid receptor, beta): ISO from ClinVar PMID:25741868
- Pitx3 (paired-like homeodomain 3): ISO from CTD PMID:16565358; ISO PMID:25347445
- Naa10 (N(alpha)-acetyltransferase 10, NatA catalytic subunit): ISO from ClinVar PMID:25741868
- Flna (filamin A): ISO from ClinVar PMID:25741868
- Gclc (glutamate-cysteine ligase, catalytic subunit): ISO from CTD PMID:35123994
- Chd7 (chromodomain helicase DNA binding protein 7): ISO from ClinVar PMID:25741868
- Gja8<m1Cub>: IAGP PMID:18470322
- Tfap2a (transcription factor AP-2 alpha): ISO from ClinVar PMID:25741868
- Kmt2a (lysine methyltransferase 2A): ISO from ClinVar PMID:25741868
- Ube3b (ubiquitin protein ligase E3B): ISO from ClinVar PMID:23687348
- Ocrl (OCRL, inositol polyphosphate-5-phosphatase): ISO from ClinVar PMID:21031565
- Hmx1 (H6 family homeobox 1): ISO from CTD PMID:19379485
- Lrp5 (LDL receptor related protein 5): ISO PMID:28111184
- Hccs (holocytochrome c synthase): ISO PMID:17033964; ISS from MouseDO
- Pex6 (peroxisomal biogenesis factor 6): ISO from ClinVar PMID:15542397
- Pax6 (paired box 6): ISO from ClinVar PMID:12868034; ISO from ClinVar PMID:16407227; ISO PMID:18507827
- Ctnnb1 (catenin beta 1): ISO from ClinVar PMID:25741868
- Shh (sonic hedgehog signaling molecule): ISO from CTD PMID:31690747
- Ep300 (EP300 lysine acetyltransferase): ISO from ClinVar PMID:25741868
- Rbp4 (retinol binding protein 4): ISO from ClinVar PMID:25741868
- Mip (major intrinsic protein of lens fiber): ISO from ClinVar PMID:25741868
- Magel2 (MAGE family member L2): ISO from ClinVar PMID:25473036
- Fancd2 (FA complementation group D2): ISO PMID:12893777
- Notch1 (notch receptor 1): ISO from ClinVar PMID:25741868
- Ptch1 (patched 1): ISO from ClinVar PMID:25637381
- Kif1a (kinesin family member 1A): ISO from ClinVar PMID:25741868
- Tp63 (tumor protein p63): ISO from ClinVar PMID:10535733
- Nhs (NHS actin remodeling regulator): ISO from ClinVar PMID:14564667
- Smoc1 (SPARC related modular calcium binding 1): ISO from ClinVar PMID:21194678
- Pten (phosphatase and tensin homolog): ISO from ClinVar PMID:25741868
- Mau2 (MAU2 sister chromatid cohesion factor): ISO from ClinVar PMID:25741868
- Ppp2r1a (protein phosphatase 2 scaffold subunit A alpha): ISO from ClinVar PMID:25741868
- Mfrp (membrane frizzled-related protein): ISO PMID:23742260
- Stra6 (signaling receptor and transporter of retinol STRA6): ISO from CTD PMID:18316031; ISO from ClinVar PMID:25741868

Genes annotated directly: ISO from ClinVar (8):
Gdf3, Bcor, Shoc2, Kmt2d, Rab3gap1, Tbce, Hhat, Scn4a

Genes annotated directly: ISS from MouseDO (4):
- Arhgap6 (Rho GTPase activating protein 6)
- Mid1 (midline 1)
- Ralbp1 (ralA binding protein 1)
- Trpm3 (transient receptor potential cation channel, subfamily M, member 3)

Further genes annotated to more specific terms (41):
Abcb6 Adamts18 Aldh1a3 Alx1 Arhgef12 Bmp4 C1qtnf5 Col11a2 Cox7b Disp1 Elp4 Fat1 Fus Fzd5 Gdf6 Gli2 Grcc10 Hdac6 Hmgb3 Mab21l2 Med13l Mitf Myrf Ndufb11 Nhej1
Nr6a1 Porcn Puf60 Rax Sema3e Six6 Smad4 Smarca4 Smchd1 Smg9 Sox2 Tenm3 Tlk2 Tmem98 Vrk1 Wnt7b

Disease: microphthalmia
An eye disease where one or both eyeballs are abnormally small.
Identifier: DOID:10629
Synonyms: anophthalmia/microphthalmia; microphthalmos
Parent terms: is a eye disease; is a Eye Abnormalities
Child terms with annotated genes: nanophthalmos (5); optic disc anomalies with retinal and/or macular dystrophy (1); syndromic microphthalmia (29); isolated microphthalmia (19); frontonasal dysplasia 3 (1); cataract 40 (1); chondrodysplasia with platyspondyly, distinctive brachydactyly, hydrocephaly, and microphthalmia (1); COLOBOMA, OSTEOPETROSIS, MICROPHTHALMIA, MACROCEPHALY, ALBINISM, AND DEAFNESS (1); Microcornea, Myopic Chorioretinal Atrophy, and Telecanthus (1); Microphthalmia, Cataracts, and Iris Abnormalities (2); Hittner Hirsch Kreh Syndrome (3); Oculodentodigital Dysplasia, Autosomal Recessive (2); Microphthalmia and Mental Deficiency (2); HEART AND BRAIN MALFORMATION SYNDROME (1); Arhinia, Choanal Atresia, and Microphthalmia (1); Holoprosencephaly 10 (2)
